Organism: Xenopus tropicalis
Source: Alliance of Genome Resources disease annotations
Evidence codes: IEA electronic annotation

Associated genes (11):
- c1galt1c1 (C1GALT1 specific chaperone 1): implicated via orthology, IEA based on C1GALT1C1 (Hsa)
- cd36 (CD36 molecule (CD36 blood group)): implicated via orthology, IEA based on CD36 (Hsa)
- cd36l (CD36 molecule (thrombospondin receptor)-like): implicated via orthology, IEA based on CD36 (Hsa)
- cfh (complement factor H): implicated via orthology, IEA based on CFH (Hsa), Cfh (Mmu)
- cfhr5 (complement factor H related 5): implicated via orthology, IEA based on Cfh (Mmu)
- f2 (coagulation factor II, thrombin): marker via orthology, IEA based on F2 (Hsa)
- LOC100497496 (coagulation factor XIII B chain): implicated via orthology, IEA based on CFH (Hsa)
- mbl2 (mannose binding lectin 2): implicated via orthology, IEA based on MBL2 (Hsa)
- pla2g7 (phospholipase A2 group VII): implicated via orthology, IEA based on PLA2G7 (Hsa)
- plat (plasminogen activator, tissue): marker via orthology, IEA based on PLAT (Hsa)
- svep1l (sushi, von Willebrand factor type A, EGF and pentraxin domain containing 1 like): implicated via orthology, IEA based on CFH (Hsa)

Further genes annotated to more specific terms (14):
LOC100497748, c3, LOC100497914, LOC100492134, LOC100491968, thbd, adamts13, LOC100497762, LOC100497957, LOC100492966, LOC108646250, cfb, LOC101734099, cfi

Disease: hemolytic-uremic syndrome
A kidney disease that is characterized by hemolytic anemia, thrombocytopenia, and renal failure caused by platelet thrombi in the microcirculation of the kidney and other organs.
Identifier: DOID:12554
Synonyms: Gasser's syndrome; Gasser syndrome; haemolytic-uraemic syndrome; typical hemolytic uremic syndrome
Parent terms: is a syndrome; is a uremia; is a hemolytic anemia; is a Thrombotic Microangiopathies
Child terms with annotated genes: atypical hemolytic-uremic syndrome (18)
